galactose:sodium symporter activity
Rattus norvegicus, Gene Ontology annotations

Enables the transfer of a solute or solutes from one side of a membrane to the other according to the reaction: galactose(out) + Na+(out) = glucose(in) + Na+(in).

Identifier: GO:0015371
Parent terms: is a galactose transmembrane transporter activity; is a carbohydrate:monoatomic cation symporter activity; is a solute:sodium symporter activity
Aspect: molecular function
Evidence codes: ISO sequence orthology; ISS sequence or structural similarity

Genes annotated directly (1):
- Slc5a1 (solute carrier family 5 member 1): enables, ISS; ISO
